Organism: Homo sapiens
Source: Human Reference Atlas ASCT+B tables
Organ: blood pelvis

Gene markers (6):
HES4, IFITM3, MS4A7, FCGR3A, LST1, CXCL16

Protein markers (7):
- CD14-/lo
- CD16+
- CD19-
- CD3-
- CD56+
- CX3CR1+
- CXCR4+

Cell type: CD16 monocyte, blood pelvis
Located in: Blood
